Organism: Canis lupus familiaris
Source: Gene Ontology annotations
Aspect: biological process
Evidence codes: IEA electronic annotation

Genes annotated directly: involved in, IEA (4):
PAQR3 LOC119869843 LOC102153143 ZBTB7B

GO term: positive regulation of SREBP signaling pathway
Any process that activates or increases the frequency, rate or extent of the SREBP signaling pathway.
Identifier: GO:2000640
Synonyms: positive regulation of SREBP-mediated signaling pathway; positive regulation of SREBP-mediated signalling pathway
Parent terms: is a positive regulation of intracellular signal transduction; is a regulation of SREBP signaling pathway
Regulates: positively regulates SREBP signaling pathway
